smooth muscle contraction involved in micturition
Rattus norvegicus, Gene Ontology annotations

The process leading to shortening and/or development of tension in the urinary bladder smooth muscle tissue involved in the expulsion urine from the body.

Identifier: GO:0060083
Parent terms: is a urinary bladder smooth muscle contraction; part of micturition
Aspect: biological process
Evidence codes: IMP mutant phenotype; ISO sequence orthology

Genes annotated directly (5):
- Cacna1c (calcium voltage-gated channel subunit alpha1 C): acts upstream of or within, ISO
- Kcnma1 (potassium calcium-activated channel subfamily M alpha 1): acts upstream of or within, ISO | involved in, ISO
- Ptger3 (prostaglandin E receptor 3): involved in, IMP PMID:18562635
- Tacr1 (tachykinin receptor 1): involved in, IMP PMID:18945947
- Trpv1 (transient receptor potential cation channel, subfamily V, member 1): acts upstream of or within, ISO
